GO term: glucuronosyltransferase activity
Species: Gallus gallus
Database: Gene Ontology annotations
Description: Catalysis of the reaction: glucuronate acceptor + UDP-alpha-D-glucuronate = acceptor beta-D-glucuronoside + H+ + UDP.
Identifier: GO:0015020
Parent terms: is a UDP-glycosyltransferase activity; is a hexosyltransferase activity
Child terms with annotated genes: galactosylgalactosylxylosylprotein 3-beta-glucuronosyltransferase activity (4); N-acetylglucosaminyl-proteoglycan 4-beta-glucuronosyltransferase activity (1); N-acetylgalactosaminyl-proteoglycan 3-beta-glucuronosyltransferase activity (4)
Aspect: molecular function
Evidence codes: IBA biological aspect of ancestor; IEA electronic annotation; ISS sequence or structural similarity

Genes annotated directly (4):
- LARGE1 (LARGE xylosyl- and glucuronyltransferase 1): enables, IBA; IEA; ISS
- EXTL1 (exostosin like glycosyltransferase 1): enables, IBA
- UGT2A1 (UDP glucuronosyltransferase 2 family, polypeptide A1, complex locus): enables, IEA; IBA
- LARGE2 (LARGE xylosyl- and glucuronyltransferase 2): enables, IBA; IEA; ISS

Genes annotated directly: enables, IEA (4):
- B3GAT3 (beta-1,3-glucuronyltransferase 3)
- CSGALNACT1 (chondroitin sulfate N-acetylgalactosaminyltransferase 1)
- EXT2 (exostosin glycosyltransferase 2)
- UGT1A1 (UDP glucuronosyltransferase family 1 member A1)

Further genes annotated to more specific terms (8):
- A0A1D5P9Q8
- B3GAT1 (beta-1,3-glucuronyltransferase 1)
- B3GAT1L (beta-1,3-glucuronyltransferase 1 like)
- CHPF (chondroitin polymerizing factor)
- CHPF2 (chondroitin polymerizing factor 2)
- CHSY1 (chondroitin sulfate synthase 1)
- CHSY3 (chondroitin sulfate synthase 3)
- EXT1 (exostosin glycosyltransferase 1)
